Relations of Homo sapiens KDM4D in curated interaction databases, through Pathway Commons

KDM4D interacts with AGO2 (IntAct/BioGRID) [PMID 24981860]; AR (BioGRID) [PMID 17555712]; BCAS2 (IntAct/BioGRID) [PMID 24981860]; CCAR1 (IntAct/BioGRID) [PMID 24981860]; CEP76 (IntAct/BioGRID) [PMID 32296183]; CIRBP (IntAct/BioGRID) [PMID 24981860]; CLGN (IntAct/BioGRID) [PMID 24981860]; CNBP (IntAct/BioGRID) [PMID 24981860]; COPRS (IntAct/BioGRID) [PMID 24981860]; CUL4B (IntAct/BioGRID) [PMID 21145461]; EEF1A2 (IntAct/BioGRID) [PMID 24981860]; FARP1 (IntAct/BioGRID) [PMID 24981860]; GGH (IntAct/BioGRID) [PMID 24981860]; GPATCH11 (IntAct/BioGRID) [PMID 24981860]; H2BC21 (IntAct/BioGRID) [PMID 30021884]; HECW2 (BioGRID) [PMID 24163370]; HINT1 (IntAct/BioGRID) [PMID 24981860]; HMGB2 (IntAct/BioGRID) [PMID 24981860]; HSPA4 (IntAct/BioGRID) [PMID 24981860]; IDH2 (IntAct/BioGRID) [PMID 24981860]; LRRK2 (IntAct/BioGRID) [PMID 29513927]; MAZ (IntAct/BioGRID) [PMID 24981860]; NUDT21 (IntAct/BioGRID) [PMID 24981860]; PPP1CC (IntAct/BioGRID) [PMID 21382349]; RBM17 (IntAct/BioGRID) [PMID 24981860].
KDM4D interacts with RBM5 (IntAct/BioGRID) [PMID 24981860]; RNF123 (BioGRID) [PMID 29676528]; ROCK1 (IntAct/BioGRID) [PMID 24981860]; RPLP1 (IntAct/BioGRID) [PMID 24981860]; SF3A1 (IntAct/BioGRID) [PMID 24981860]; SF3A2 (IntAct/BioGRID) [PMID 24981860]; SF3A3 (IntAct/BioGRID) [PMID 24981860]; SF3B5 (IntAct/BioGRID) [PMID 24981860]; SF3B6 (IntAct/BioGRID) [PMID 24981860]; SMCHD1 (IntAct/BioGRID) [PMID 24981860]; SNRPA1 (IntAct/BioGRID) [PMID 24981860]; SNRPD2 (IntAct/BioGRID) [PMID 24981860]; TP53 (BioGRID) [PMID 22514644]; TRIM21 (IntAct/BioGRID) [PMID 24981860]; TRPC4AP (IntAct/BioGRID) [PMID 28514442, 33961781].